GO term: cellular response to insulin stimulus
Species: Drosophila melanogaster
Database: Gene Ontology annotations
Description: Any process that results in a change in state or activity of a cell (in terms of movement, secretion, enzyme production, gene expression, etc.) as a result of an insulin stimulus. Insulin is a polypeptide hormone produced by the islets of Langerhans of the pancreas in mammals, and by the homologous organs of other organisms.
Identifier: GO:0032869
Parent terms: is a response to insulin; is a cellular response to peptide hormone stimulus
Child terms with annotated genes: insulin receptor signaling pathway (33)
Aspect: biological process
Evidence codes: IBA biological aspect of ancestor; IDA direct assay; IGI genetic interaction; IMP mutant phenotype; NAS non-traceable author statement

Genes annotated directly (14):
- S6k (Ribosomal protein S6 kinase): involved in, IDA PMID:11862217
- Sik2 (Salt-inducible kinase 2): involved in, IGI with Akt PMID:18460334
- Sirt1 (Sirtuin 1): involved in, IMP PMID:27058248
- Myc (Myc): involved in, IDA PMID:21951762
- Lpin (Lipin): involved in, IGI with InR PMID:26490996; IBA
- Akt (Akt kinase): involved in, IDA PMID:11862217; IDA PMID:17369395
- Sin1 (SAPK-interacting protein 1): involved in, IMP PMID:17043309; IMP PMID:17369395
- Hnf4 (Hepatocyte nuclear factor 4): involved in, IMP PMID:27058248
- nclb (no child left behind): involved in, IDA PMID:29065309
- srl (spargel): involved in, IMP PMID:19910925
- tgo (tango): involved in, IDA PMID:16278294; NAS PMID:16278294
- Thor (thor): involved in, IDA PMID:14645523
- rictor (rapamycin-insensitive companion of Tor): involved in, IMP PMID:17369395
- sima (similar): involved in, IDA PMID:16278294; NAS PMID:16278294

Complexes and other annotated entities (1):
- Hypoxia-inducible transcription factor complex: involved in, NAS PMID:16278294

Further genes annotated to more specific terms (26):
- Pdk1 (Phosphoinositide-dependent kinase 1)
- Ilp5 (Insulin-like peptide 5)
- Ilp1 (Insulin-like peptide 1)
- mTor (mechanistic Target of rapamycin)
- Pi3K92E (Phosphatidylinositol 3-kinase 92E)
- fkh (fork head)
- raptor (raptor)
- Rheb (Ras homolog enriched in brain)
- Ilp3 (Insulin-like peptide 3)
- Ilp2 (Insulin-like peptide 2)
- rl (rolled)
- Ilp4 (Insulin-like peptide 4)
- InR (Insulin-like receptor)
- foxo (forkhead box, sub-group O)
- Sik3 (Salt-inducible kinase 3)
- Pi3K21B (Pi3K21B)
- drk (downstream of receptor kinase)
- Ilp6 (Insulin-like peptide 6)
- chico (chico)
- Lnk (Lnk)
- Glyp (Glycogen phosphorylase)
- HDAC4 (Histone deacetylase 4)
- Dsor1 (Downstream of raf1)
- Ilp7 (Insulin-like peptide 7)
- Ilp8 (Insulin-like peptide 8)
- cnk (connector enhancer of ksr)
